detection of bacterium
Bos taurus, Gene Ontology annotations

The series of events in which a stimulus from a bacterium is received and converted into a molecular signal.

Identifier: GO:0016045
Synonyms: detection of bacteria
Parent terms: is a response to bacterium; is a detection of other organism
Child terms with annotated genes: detection of bacterial lipoprotein (1)
Aspect: biological process
Evidence codes: IBA biological aspect of ancestor; IEA electronic annotation; ISS sequence or structural similarity

Genes annotated directly (2):
- NLRC4 (NLR family CARD domain containing 4): involved in, IEA; ISS; IBA
- NAIP (NLR family apoptosis inhibitory protein): involved in, IBA

Genes annotated directly: involved in, IEA (5):
NOD1, NOD2, PGLYRP1, PGLYRP2, PGLYRP4

Further genes annotated to more specific terms (1):
SSC5D
